ZNF565 (zinc finger protein 565)
Homo sapiens, ChEA3 tissue library, endocrine glands

Content: genes co-expressed with the factor in samples of this tissue

Co-expressed genes (300):
HAUS6P1, DBIL5P, UFSP1, SLC25A5P8, GLULP4, GDI2P1, SLC25A5P2, STK24P1, TMEM81, TMEM31, RP11-546B8.3, ZNF491, DHDH, RP11-309P22.1, MRPL30P1, RP11-230C9.1, MTCO1P19, HNRNPCP9, TPMTP1, AC092580.1, OR7E24, AP000357.4, RP1-182O16.2, DUXA, KATNBL1P6,
ANP32CP, ATP5MC2P3, CH17-264B6.4, RPL12P35, C8orf89, RP4-730K3.3, REG4, AL049758.2, RP1-39G22.4, TRIM60P14, TRIM15, RCC2P8, SNRPCP10, RS1, DYNLL1P1, DASS-312M4.10, MPRIPP1, CTC-518B2.8, ZNF230, RP11-760D2.10, NDUFS5P5, RP4-604A21.1, GAPDHP45, RP11-757G14.3, CGB2,
RPS2P2, OR7E128P, SNRPCP9, TAC3, RP3-375P9.2, RP1-232L24.2, MYO1A, AC005262.4, RP11-333A23.1, KCTD9P4, CNN2P6, GTF2B, OR4C4P, RP11-1082L8.1, RPSAP40, OR7C1, LA16C-60G3.6, KNOP1P5, AE000660.4, RP11-807H22.5, NOP56P1, SPINT4, RPL19P11, RP11-325E14.2, EIF4EP2,
RP11-211A18.1, BLOC1S2P1, CYMP, RP4-675G8.3, HSPD1P16, OR7D1P, MORF4L2P1, RP1-66C13.4, MTND5P8, TUBAP1, KHDC1P1, CH17-262O2.1, RP11-1042B17.1, MAGEB3, OR52P1, CFAP65, CEMP1, RP11-169K19.1, RP11-718L23.1, HMGN1P18, RPS4XP1, MAGEC1, FAM133CP, AC018696.1, MTND2P24,
RPL12P17, OR7E117P, H2BP6, SATL1, SMYD5, SPRR2B, THAP12P9, HS6ST1P1, RP11-147K6.2, GAST, SRP72P1, RP11-1267H10.2, AKR1B10P2, SLC25A6P2, KIAA1586, ZNF34, RP11-454P7.3, RP11-366M4.11, PLAC8L1, HMGB1P31, NPL, MPPED1, SRSF10, AC159540.14, ZNF256,
EIF2S3B, AHRR, MTND4P10, RP11-586K12.13, HBZP1, SESN1, CDK2AP2P1, KLK9, MRPL53P1, MCAT, YY2, GAPDHP31, JRKL, RP11-1084A12.1, GZMM, RNF113A, NCCRP1, AC243734.1, PSMC4, SRSF12, AC114812.5, RP11-452G18.1, RPL12P21, CA9, RPL7L1P10,
RAD18, PCMT1, NUS1P1, ZSCAN12P1, GOLGA8H, ZNF25, RP11-416L21.2, RP11-763B22.7, TNPO1P3, MTND2P38, PARS2, MTND5P29, GRAMD4P7, SHISA3, FAR2P4, PHAF1, BTF3P12, COX5BP6, MOCS1, WDR75, ST7L, RP4-614C10.3, PMS2P10, CNPY1, ZNF79,
CNRIP1, KRT8P20, DOK6, FABP1, RP11-574M7.1, KLHL18, CTA-313A17.3, MAP3K7, SRP54, BCL6B, DDIT3, FKBP6, IL6STP1, SP6, ZNF763, HROB, NPM1P19, ZNF354A, ZFR, DUSP8P5, EFTUD2, RBM22, ZNF420, SPDYE2B, PNMA5,
PPIAL4F, FRMD8, ZNF778, ATP5PDP4, ERI2, CLYBL, TYRP1, ZNF324, PHF5A, ZBTB1, DKKL1, COMMD5, FBXL9P, SLC25A6P5, ALPG, PSORS1C2, LTBP1, CEACAM21, CEACAM4, AGTR2, HPRT1, FAM86HP, RPL21P44, SLITRK3, ITLN1,
MTCH2, ZCCHC8, NUTF2P6, AWAT2, SNAPC2, MAPRE1, RP11-927P21.5, KLK6, RP5-1132H15.2, RPS5P7, ZNF350, ZNF697, LTN1, RP13-228J13.5, RNF212B, SLC1A7, LL22NC03-80A10.6, RP11-78H18.2, RP1-190J20.2, RP11-475I24.1, CEACAM3, AC145212.1, TCF12, PRPF4, AOC2,
PDPN, PLAAT5, ZDHHC9, MEIS3P2, CMTM1, UBE3B, RP11-315D16.2, NEURL3, CNN2P4, AZI2, GORAB, CYP2T1P, ANKRD42, FAM90A1, IL12RB2, TMEM201, DIABLO, CASTOR2, ANGPT1, EIF4BP3, FBXO22, RNMT, KRABD2, RPL23AP38, RPL7P48,
RIPK2, LSM3P3, DUSP12, OR4F13P, DNAJC19P9, CFAP20, TPM3P7, PLEKHF2, SYT1, GGACT, SART3, BRAP, SNRPEP2, WASF2, GPR37, AC099535.4, RP11-713C19.2, NDUFAF7, AC006538.4, LIPT2, ROPN1L, GBA1LP, PTH2R, NPIPB6, POLH
